GO term: glucocorticoid metabolic process
Species: Rattus norvegicus
Database: Gene Ontology annotations
Description: The chemical reactions and pathways involving glucocorticoids, hormonal C21 corticosteroids synthesized from cholesterol. Glucocorticoids act primarily on carbohydrate and protein metabolism, and have anti-inflammatory effects.
Identifier: GO:0008211
Synonyms: glucocorticoid metabolism; glucocorticosteroid metabolic process; glucocorticosteroid metabolism
Parent terms: is a steroid metabolic process
Child terms with annotated genes: glucocorticoid biosynthetic process (11); glucocorticoid catabolic process (2); cortisol metabolic process (8)
Aspect: biological process
Evidence codes: IBA biological aspect of ancestor; IDA direct assay; ISO sequence orthology

Genes annotated directly (4):
- Cbr1 (carbonyl reductase 1): involved in, ISO
- Cbr1l1 (carbonyl reductase 1 like 1): involved in, ISO
- Cbr1l2 (carbonyl reductase 1 like 2): involved in, ISO
- Hsd11b2 (hydroxysteroid 11-beta dehydrogenase 2): involved in, IDA PMID:11755176; IDA PMID:16763064; IBA

Genes annotated directly: acts upstream of or within, ISO (6):
- Nr3c1 (nuclear receptor subfamily 3, group C, member 1)
- Mecp2 (methyl CpG binding protein 2)
- Star (steroidogenic acute regulatory protein)
- Serpina6 (serpin family A member 6)
- Abcc1 (ATP binding cassette subfamily C member 1)
- Apoa1 (apolipoprotein A1)

Further genes annotated to more specific terms (11):
- Cacna1h (calcium voltage-gated channel subunit alpha1 H)
- Crh (corticotropin releasing hormone)
- Cyp11a1 (cytochrome P450, family 11, subfamily a, polypeptide 1)
- Cyp11b1 (cytochrome P450, family 11, subfamily b, polypeptide 1)
- Cyp11b2 (cytochrome P450, family 11, subfamily b, polypeptide 2)
- Cyp11b3 (cytochrome P450, family 11, subfamily b, polypeptide 3)
- Cyp17a1 (cytochrome P450, family 17, subfamily a, polypeptide 1)
- Cyp21a1 (cytochrome P450, family 21, subfamily a, polypeptide 1)
- Hsd11b1 (hydroxysteroid 11-beta dehydrogenase 1)
- Hsd3b1 (hydroxy-delta-5-steroid dehydrogenase, 3 beta- and steroid delta-isomerase 1)
- Ywhah (tyrosine 3-monooxygenase/tryptophan 5-monooxygenase activation protein, eta)
